# Optic atrophy polyneuropathy deafness

Organism: Homo sapiens
Source: Enrichr library Rare Diseases AutoRIF ARCHS4 Predictions
Set type: genes associated with a disease
Resource: https://amp.pharm.mssm.edu/geneshot/

Genes (200):
ABCA2, ADAM11, ADGRB2, ADORA1, AK5, ANK2, APBB1, APLP1, ARHGAP21, ARHGEF4, ARNT2, ASPNAT, ATP1A3, ATP2B2, ATP2B3, ATP6V0A1, ATP9A, B3GAT1, B4GAT1, BRSK1, BSN, CA11, CABP1, CADM3, CALM1,
CALM3, CAMK2A, CAMK2B, CARNS1, CASKIN1, CELF3, CEND1, CHD5, CHN1, CHRM1, CLASP2, CLCN4, CLIP3, CLSTN3, CNP, CNTN1, CNTNAP4, CPLX1, CPLX2, DBNDD2, DIRAS1, DIRAS2, DLG2, DLG4, DLGAP1,
DNAJB2, DNAJC6, DNM1, DOCK3, ENO2, EPB41L1, ERMN, FAIM2, FAM131B, FAM163B, FBXL16, FEZ1, GABBR1, GABRA1, GABRD, GALNT17, GAS7, GDI1, GNAO1, GPRC5B, GRIN1, HAPLN2, HCN2, HPCAL4, IDS,
IQSEC3, JPH3, KCNA2, KCNC1, KCNH3, KCNJ10, KCNJ4, KCNJ9, KCNQ2, KCNT1, KIAA0513, KIF1A, KIF1B, KIF3C, KIF5A, KLC1, KNDC1, LGI3, LMTK3, LYNX1, MAG, MAP1A, MAP2, MAP6D1, MAPK8IP1,
MAPK8IP2, MAPRE3, MAPT, MBP, MOBP, MOG, MTURN, NAPB, NCDN, NCS1, NDFIP1, NDRG2, NDRG4, NFASC, NGEF, NPTXR, NRXN2, OLFM1, OPALIN, PACSIN1, PAQR6, PCSK1N, PDZD4, PEX5L, PHF24,
PHYHIP, PLEKHB1, PLEKHH1, PNMA2, PNMA8B, PPFIA3, PPFIA4, PPP2R2C, PREPL, PRKAR1B, PRKCZ, PRR18, PRRT2, PSD, PTGDS, PTPN5, RAB3A, RAB6B, RAP1GAP, RAPGEF4, RASGRF1, RIMS3, RP5-1187M17.10, RPH3A, RTN1,
RTN3, RUNDC3A, RUSC2, SCAMP5, SCN2A, SEPTIN3, SEPTIN4, SEPTIN5, SERINC1, SLC12A5, SLC17A7, SLC1A2, SLC22A17, SLC6A1, SLC6A17, SLC6A7, SLC8A2, SNAP25, SNAP91, SNCB, SNPH, SPTAN1, SPTBN4, SRCIN1, STX1B,
STXBP1, SULT4A1, SV2A, SV2B, SYN1, SYN2, SYNGR1, SYP, SYT1, SYT11, THRA, TMEM151A, TMEM151B, TMEM235, TMEM59L, TMOD2, TPPP, TSPAN7, TUBB4A, UNC13A, UNC5A, VAMP2, VSNL1, YWHAG, YWHAH
